coenzyme A metabolic process
Sus scrofa, Gene Ontology annotations

The chemical reactions and pathways involving coenzyme A, 3'-phosphoadenosine-(5')diphospho(4')pantatheine, an acyl carrier in many acylation and acyl-transfer reactions in which the intermediate is a thiol ester.

Identifier: GO:0015936
Synonyms: CoA metabolism; coenzyme A metabolism
Parent terms: is a nucleoside phosphate metabolic process; is a sulfur compound metabolic process; is a purine-containing compound metabolic process
Child terms with annotated genes: coenzyme A biosynthetic process (9); coenzyme A catabolic process (4)
Aspect: biological process
Evidence codes: IEA electronic annotation

Genes annotated directly: involved in, IEA (4):
ACAT1 ACLY CROT HMGCR

Further genes annotated to more specific terms (12):
DCAKD, NUDT7, VNN1, NUDT19, NUDT8, PPCDC, PANK2, PPCS, PANK4, PANK3, PANK1, COASY
